Organism: Homo sapiens
Source: GenCC gene-disease validity submissions

Genes (1):
- LAMA5 (laminin subunit alpha 5): definitive (autosomal recessive, ClinGen) PMID:10625553 PMID:20150535; supportive (autosomal dominant, Orphanet) PMID:28735299; limited (autosomal dominant, PanelApp Australia) PMID:16790509 PMID:28735299; strong (autosomal recessive, PanelApp Australia) PMID:16790509 PMID:28735299

Disease: LAMA5-related multisystemic syndrome
Identifier: MONDO:0033856
